# ZNF516 (zinc finger protein 516)

Organism: Homo sapiens
Source: ChEA3 tissue library, liver
Content: genes co-expressed with the factor in samples of this tissue

Co-expressed genes (300):
PLPPR3 HIC2 STK35 MEGF8 ARID1A TUB ZNF592 LLGL1 ATP7B HTT TMEFF1 IGF2R PI4KA BRPF3 TRIM71 EP300 SLC7A3 NFYA IGLON5 MEX3D KIF1B ARID3A DOT1L NISCH TYRO3
VANGL2 AGO1 ZIC3 IGF2BP1 RERE ZNF710 DSP FAM193A SALL4 MEX3A MYH10 PTCH1 SPTBN1 CTNNB1 SALL2 EXOC7 ALPK3 CRB2 CUL7 TRRAP SELENOV TMEM88 BMF SNX30 NAALAD2
CREBBP SOCS7 ATXN7L3 FOXP4 LIG3 ZC3H4 TM9SF4 SREBF2 RP11-1212A22.1 TCAF1P1 PI4KAP2 RAB11FIP3 ZNF445 ZNF236 SPTAN1 SKI RALGAPB ATXN1L DNMT3B USP22 CIC BRSK1 FIGNL2 COL26A1 KDM5B
PTPN13 ZNF865 CMTM4 AP3D1 MEX3C TSC1 GOLGA3 USP46 NINL IGDCC4 HERC2 AFDN PCDH8 HOXB1 ARHGEF11 ERF CTPS2 MACROH2A2 MIB1 MIDN KLC1 SHROOM2 CDC42BPB CHD6 RP11-1348G14.6
KDM5C TTC3 BICRA ZBED4 CTD-2224J9.8 ASXL1 ANKS1A ATP8B2 APLP2 IRGQ HDLBP SBF1 PBX2 SPECC1L UBAP2L APAF1 FLNC GBF1 TNKS LAMC1 RGP1 GSE1 FAM168B SLC22A23 DLG5
COL18A1 PGAP6 LRP2 FAM157A ZNF609 LRP1 SCAP HAPLN1 DUSP9 KIF1C SOX4 APOB MTMR3 SBK1 GTF3C1 CACHD1 BRD4 SALL3 RBM15B LMTK3 PTPN5 FRAS1 NCOA6 TNPO2 LIN28A
RP11-958N24.1 SCAF8 FBN3 CARM1 ACTC1 ATXN1 MED13L ABCA1 PLAGL2 SPTBN2 PLXNC1 KDM6B UBR4 CNNM4 FASN FZD8 PRR12 TJP1 NDST1 CAMSAP3 BAHCC1 PRMT2IP SYNGAP1 PLEKHG2 PACS2
PKD1P1 SERPINH1 CCDC93 PTPN23 PATZ1 CRTC1 ADNP APBB1 CLN8 MYCN MVB12B NSD1 IRS1 COPA BRD2 FBXO10 KDM3B TSPYL3 ARFGEF2 GTPBP1 SAMD4B GON4L CRKL TCF20 IGDCC3
BCORL1 CPSF1 TUBB2B MYO9B GAB2 CDH2 SMARCA4 POU2F1 RAPGEF1 SMG5 TMEM121B N4BP2 OPRL1 BCAM FAM171A2 TCF7L1 CYFIP1 ZFYVE9 ITM2C SCAF1 SYTL5 GPC3 BCL9 ZNF618 ZZEF1
CACNG7 FBRS CCDC8 VRTN ANKRD11 IGSF3 KIAA0232 EXTL3 SETD5 PCDHA8 FRS2 ZNF217 TBL1X ZMIZ1 TEAD2 DAGLA GFPT1 PKD1P5 MARK4 DDX42 TLN2 FBXL19 BAZ2A ARL10 ZFHX2
ATP9A GAS7 KIF26B WNK1 CSNK1D TET1 MSGN1 FEM1B FOSL2 ZNF318 ZNF628 COPG2 CD276 MTOR PRR14L MYO9A SNX27 DPY19L3 ZBTB12 LRRC4 FZD7 NR2C2 SDK1 KIF1A FARP1
UBE4B AP1G1 ATXN2L DIDO1 PLCG1 ADD1 RRBP1 ARHGAP35 SIPA1L3 ACVR2B TLK2 CASTOR2 ZFYVE26 EPG5 PTPRS FAR2P1 ABCC10 WDFY3 TNRC18 KLF2P1 ZC3H7B CEMIP2 FGFR3 PHRF1 CCKBR
